pyrimidine nucleobase biosynthetic process
Candida albicans SC5314, Gene Ontology annotations

The chemical reactions and pathways resulting in the formation of pyrimidine nucleobases, 1,3-diazine, organic nitrogenous bases.

Identifier: GO:0019856
Synonyms: pyrimidine base anabolism; pyrimidine base biosynthesis; pyrimidine base biosynthetic process; pyrimidine base formation; pyrimidine base synthesis
Parent terms: is a pyrimidine nucleobase metabolic process; is a nucleobase biosynthetic process; is a pyrimidine-containing compound biosynthetic process
Child terms with annotated genes: 'de novo' pyrimidine nucleobase biosynthetic process (7)
Aspect: biological process
Evidence codes: IBA biological aspect of ancestor; IEA electronic annotation; IGI genetic interaction; ISS sequence or structural similarity

Genes annotated directly (4):
- URA3 (orotidine-5'-phosphate decarboxylase): acts upstream of or within, IGI with protein_id:BAA14835, SGD:S000000747 PMID:2574635
- URA7 (CTP synthase): involved in, IBA
- PRS1 (ribose phosphate diphosphokinase subunit): acts upstream of or within, ISS PMID:8553701
- URA4 (dihydroorotase): acts upstream of or within, IEA

Further genes annotated to more specific terms (4):
CPA1, URA1, URA2, URA5
